Gene set: YWHAH
Species: Homo sapiens
Database: Harmonizome dataset Hub Proteins Protein-Protein Interactions
Description: tyrosine 3-monooxygenase/tryptophan 5-monooxygenase activation protein, eta. This gene product belongs to the 14-3-3 family of proteins which mediate signal transduction by binding to phosphoserine-containing proteins. This highly conserved protein family is found in both plants and mammals, and this protein is 99% identical to the mouse, rat and bovine orthologs. This gene contains a 7 bp repeat sequence in its 5' UTR, and changes in the number of this repeat have been associated with early-onset schizophrenia and psychotic bipolar disorder. [provided by RefSeq, Jun 2009] (NCBI Entrez Gene Database, 7533)
Link: http://www.ncbi.nlm.nih.gov/gene/7533
Set type: hub protein
Association: protein-hub protein associations from aggregated protein-protein interaction data
Measurement: association by data aggregation

Genes (172):
ABL1, ABLIM1, ADAM22, AFDN, AKT1S1, ARAF, ARHGEF2, ARRB1, ARRB2, BAD, BAIAP2, BCAR1, BCR, BRAF, C1QBP, CAMKK1, CCDC88A, CDC25B, CDC25C, CDK14, CDK16, CDK18, CDKN1B, CEP250, CFL1,
CGN, CHRNA4, CLASP1, CLASP2, CNKSR1, CREBBP, CRTC1, CSNK1A1, CYFIP1, CYFIP2, DCAF7, DENND4A, DMWD, DOCK7, EIF4E2, EPB41L2, EPB41L3, ESR1, ESR2, FAM53C, FOXO1, FOXO3, GABBR1, GREM1, GRIN2B,
HDAC4, HDAC5, HDAC7, HDAC9, HNRNPD, HSPA8, ING1, IRS1, IRS2, KCNH2, KCNK15, KCNK3, KCNK9, KIF1B, KIF1C, KIF23, KIF5B, KLC1, KLC2, KLC3, KLC4, KRT18, KSR1, LARP1, LIMA1,
LMO7, LSR, MAP3K2, MAP3K3, MAP3K5, MAP3K6, MAPK8, MARK1, MARK2, MARK3, MARK4, MAST2, MAST3, MDM4, MED1, MST1R, NADK, NCOA1, NCOA2, NCOA3, NEDD8, NEK1, NFATC1, NFKBIA, NR3C1,
NRIP1, OSBPL3, PAK4, PARD3, PARD6A, PARD6B, PARD6G, PDK1, PDPK1, PDZD11, PFKFB2, PIK3CA, PKP2, PRKCA, PRKCI, PRKCZ, PRKD1, PRKD2, PRKN, PTH1R, PTPN14, RAB11FIP1, RAB11FIP2, RABEP1, RAF1,
RASGRF1, RASSF8, REEP1, RELA, REM1, RIMS1, RIMS2, RIN1, RPH3A, RPS6KA3, SAMSN1, SH3BP4, SHROOM2, SLC25A6, SLC2A4, SNCA, SNRPE, SRC, SRGAP2, ST3GAL4, TBC1D1, TBC1D4, THRA, TIAM1, TLX2,
TNFAIP3, TP53BP1, TP53BP2, TPH1, TRIP11, TSC1, TSC2, TUBG1, ULK2, USP43, USP46, USP8, VAMP8, WDR20, YWHAB, YWHAE, YWHAG, YWHAH, YWHAQ, YWHAZ, ZFP36, ZFP36L2
